translational attenuation
Canis lupus familiaris, Gene Ontology annotations

Translational attenuation is a regulatory mechanism analogous to ribosome-mediated transcriptional attenuation. The system requires the presence of a short ORF, called a leader peptide, encoded in the mRNA upstream of the ribosome-binding site and start codon of the gene whose translation is to be regulated. Certain conditions, such as presence of the antibiotic tetracycline in bacteria or amino acid starvation, may cause slowing or stalling of the ribosome translating the leader peptide. The stalled ribosome masks a region of the mRNA and affects which of two alternative mRNA folded structures will form, therefore controlling whether or not a ribosome will bind and initiate translation of the downstream gene. Translational attenuation is analogous to ribosome-mediated transcriptional attenuation, in which mRNA remodeling caused by ribosome stalling regulates transcriptional termination rather than translational initiation.

Identifier: GO:0009386
Parent terms: is a regulation of translation
Aspect: biological process
Evidence codes: IEA electronic annotation

Genes annotated directly (1):
- TRAP1 (TNF receptor associated protein 1): involved in, IEA
